Organism: Homo sapiens
Source: DSigDB
Evidence: PubChem bioassay activity

Targets (5):
- NFE2L2 (NFE2 like bZIP transcription factor 2): Potency 14.581 uM
- HTR1A (5-hydroxytryptamine receptor 1A)
- DRD1 (dopamine receptor D1): Potency 5.6234 uM
- EHMT2 (euchromatic histone lysine methyltransferase 2): Potency 21.1923 uM
- CYP2D6 (cytochrome P450 family 2 subfamily D member 6 (gene/pseudogene)): Potency 3.9811 uM

Compound: p-MPPI
